ventral histoblast nest abdominal 2
Drosophila melanogaster, FlyBase phenotype annotations (phenotypic class, or the anatomical structure affected)

Bilaterally-paired histoblast nest found in the epidermis of abdominal segment 2. This nest is found in a ventral position and contains approximately 15 cells.

Identifier: FBbt:00001820
Parent terms: is a ventral histoblast nest abdominal; part of larval abdominal segment 2

Genes whose perturbation gives this phenotype (1):
- Egfr (Epidermal growth factor receptor): Egfr<f7> PMID:28306127; Egfr<top-CA> PMID:28306127
